Pathway: Aurora A signaling
Species: Mus musculus
Database: NCI-Nature Pathway Interaction Database, Enrichment Map gene sets
Note: members projected from human orthologs

Genes (31):
- Ajuba (ajuba LIM protein)
- Akt1 (Akt serine/threonine kinase 1)
- Arhgef7 (Rho guanine nucleotide exchange factor)
- Aurka (aurora kinase A)
- Aurkaip1 (aurora kinase A interacting protein 1)
- Aurkb (aurora kinase B)
- Birc5 (baculoviral IAP repeat-containing 5)
- Brca1 (breast cancer 1, early onset)
- Cdc25b (cell division cycle 25B)
- Cenpa (centromere protein A)
- Ckap5 (cytoskeleton associated protein 5)
- Cpeb1 (cytoplasmic polyadenylation element binding protein 1)
- Dlgap5 (DLG associated protein 5)
- Fzr1 (fizzy and cell division cycle 20 related 1)
- Gadd45a (growth arrest and DNA-damage-inducible 45 alpha)
- Git1 (GIT ArfGAP 1)
- Gsk3b (glycogen synthase kinase 3 beta)
- Mdm2 (MDM2 proto-oncogene)
- Ndel1 (nudE neurodevelopment protein 1 like 1)
- Nfkbia (nuclear factor of kappa light polypeptide gene enhancer in B cells inhibitor, alpha)
- Oaz1 (ornithine decarboxylase antizyme 1)
- Pak1 (p21 (RAC1) activated kinase 1)
- Ppp2r5d (protein phosphatase 2, regulatory subunit B', delta)
- Prkaca (protein kinase, cAMP dependent, catalytic, alpha)
- Ran (RAN, member RAS oncogene family)
- Rasa1 (RAS p21 protein activator 1)
- Tacc1 (transforming, acidic coiled-coil containing protein 1)
- Tacc3 (transforming, acidic coiled-coil containing protein 3)
- Tdrd7 (tudor domain containing 7)
- Tpx2 (TPX2, microtubule-associated)
- Trp53 (transformation related protein 53)
